GO term: oxaloacetate metabolic process
Species: Xenopus tropicalis
Database: Gene Ontology annotations
Description: The chemical reactions and pathways involving oxaloacetate, the anion of oxobutanedioic acid, an important intermediate in metabolism, especially as a component of the TCA cycle.
Identifier: GO:0006107
Synonyms: oxaloacetate metabolism
Parent terms: is a dicarboxylic acid metabolic process
Aspect: biological process
Evidence codes: IBA biological aspect of ancestor; IEA electronic annotation

Genes annotated directly (1):
- fahd2a (fumarylacetoacetate hydrolase domain containing 2A): acts upstream of or within, IEA

Genes annotated directly: involved in, IBA (5):
mdh1 mdh1b nit2 pck1 pck2
